tRNA-dihydrouridine20a synthase activity
Macaca mulatta, Gene Ontology annotations

Catalysis of the reaction: a 5,6-dihydrouracil20a in tRNA + NAD(P) = H+ + a uracil20a in tRNA + NAD(P)H.

Identifier: GO:0102266
Parent terms: is a tRNA dihydrouridine synthase activity
Aspect: molecular function
Evidence codes: IEA electronic annotation

Genes annotated directly (2):
- BCAP29 (B cell receptor associated protein 29): enables, IEA
- DUS4L (dihydrouridine synthase 4 like): enables, IEA
